Organism: Homo sapiens
Source: ChEA3 tissue library, urinary
Content: genes co-expressed with the factor in samples of this tissue

Co-expressed genes (300):
RHOT2, TCEA2, CSNK1G2, LMF2, XAB2, PCSK4, ENKD1, FZR1, RFNG, CCDC61, SPSB3, BRAT1, TMEM259, BTBD2, MLLT1, SSBP4, STX10, SCYL1, PCGF2, PPP1R12C, MED16, ZNF358, PTOV1, CEP131, SF3A2,
PRKCSH, SART1, MAP2K2, DCAF15, RANBP3, CLASRP, ATP13A1, CNTROB, MVB12A, TAF6L, PIAS4, RAB40C, TMEM175, RFX1, COPE, SHARPIN, PTMS, SPPL2B, ATG4B, ATN1, UCKL1, ERF, ZNF579, FOXP4, FIZ1,
MED25, PIK3R2, RING1, WASH7P, SGSM3, GPX4, YJU2B, REXO1, TYK2, MUS81, OTUD5, CTB-50L17.10, INPPL1, MAP2K7, DHPS, TOR2A, AUP1, RPL28, INTS15, EIF3G, H1-10, ZNF580, ZNF446, CENPT, GTPBP6,
RNF126, RAB11B, SCNN1D, INAFM1, TMEM161A, ZNF837, HSF1, PCED1A, SOX12, TRIR, PNKP, ZDHHC8, RALY, ULK1, HSPBP1, MXD3, SAXO4, ARAF, KAT5, SELENOO, PTDSS2, MAMSTR, BAD, MIIP, INO80E,
SRRT, CCDC102A, TAB1, MEN1, IRF3, SLC75A1, MEF2B, CCDC22, CDC37, ZBTB17, DXO, POLRMT, ARHGAP39, UBXN6, EVI5L, SNRNP70, RFXANK, ECSIT, HDAC10, TBKBP1, WASHC1, GNB2, SPATA2L, SIRT6, SIX5,
LEMD2, NOP53, ZNF467, HEXD, RHPN1, QTRT1, TLE5, CPSF1, BAP1, SGTA, CRTC1, NFKBIL1, SPOUT1, GDI1, UBALD1, GUK1, TELO2, IZUMO4, STARD3, PGLS, PQBP1, ZNF865, GLI4, ZNF784, LRCH4,
ZNF76, PIDD1, PEX14, RBM10, TAF1C, PRR14, YIPF2, SH3GL1, SMARCA4, ADCK5, CTXN1, ALDH16A1, STK11, NOC4L, MLF2, ZNF653, CIZ1, DYNC2I2, MAF1, POLR2E, LRRC56, USF2, NPEPL1, CHTF18, MEX3D,
FBXW5, NPRL3, MRPL4, OTUB1, TIMM44, RHBDD3, WDR18, RTL8C, SDR39U1, ZFPM1, CC2D1A, UBXN11, ANTKMT, VPS37C, SEMA6C, KLHL17, SUGP1, STK25, SLC22A17, CCDC124, NSMF, FO538757.1, MZT2B, TMUB1, DDX41,
GNA11, DMPK, ARF5, FAAP100, GPR137, SLC2A4RG, TMED1, FLYWCH2, ABHD17A, USP20, GPS1, TMEM39B, NELFA, PIGQ, MIB2, XRCC1, ZDHHC1, RUSF1, MTA1, DNAJC4, NOXA1, MOSPD3, ACD, NR2F6, MLST8,
PTPN23, MUTYH, ACTR1B, TSSC4, ATG4D, FKBP8, TAFAZZIN, LRRC24, ATP6V0C, RCE1, TSC2, SLC25A6, TTYH3, C1orf159, FGD1, E4F1, TUSC1, BICRA, PIH1D1, PPIL2, BORCS8-MEF2B, PHETA1, EMD, OGFR, KLF16,
CTBP1, TECR, CEP164, EBF4, FBRSL1, AKAP8L, TRMT1, CAPN10, ZFPL1, ZNF517, SNAPC4, ADAMTS13, TPGS1, CHID1, PRR22, RNF31, METTL26, FAM234A, EML3, KLC2, NECTIN2, UBALD2, OGFOD3, ARHGAP33, NELFB,
SLC27A3, FITM1, STRN4, ZNF362, ACAP3, CHLSN, NLGN2, TRIP6, SDF4, B3GAT3, EEFSEC, TADA3, PRPF6, TRPT1, NCLN, AKT1S1, TJAP1, SH3GL1P3, HYI, MXD4, ANO8, ATP5F1D, ZFYVE27, MIDN, PCIF1

Transcription factor: HMG20B (high mobility group 20B)
